protein-DNA complex
Rattus norvegicus, Gene Ontology annotations

A macromolecular complex containing both protein and DNA molecules.

Identifier: GO:0032993
Synonyms: DNA-protein complex
Parent terms: is a protein-containing complex
Child terms with annotated genes: telomere cap complex (11); nucleosome (110); replisome (24); DNA replication preinitiation complex (13); pre-replicative complex (2); DNA recombinase complex (2); transcription preinitiation complex (35)
Aspect: cellular component
Evidence codes: IDA direct assay; IEA electronic annotation; IPI physical interaction; ISO sequence orthology; ISS sequence or structural similarity

Genes annotated directly (17):
- Cdc5l (cell division cycle 5-like): part of, IDA PMID:11694351
- Ctnnb1 (catenin beta 1): part of, ISS; ISO
- Ep300 (EP300 lysine acetyltransferase): part of, IPI with Sp3, Sp1 (coincident with double-stranded DNA; coincident with SO:0000167) PMID:10362258; IDA PMID:19765194
- Esr2 (estrogen receptor 2): part of, IDA PMID:10342845
- Gtf2b (general transcription factor IIB): part of, ISS; IEA; ISO
- Hmga2 (high mobility group AT-hook 2): part of, ISS; IEA; ISO
- Hnrnpk (heterogeneous nuclear ribonucleoprotein K): part of, IDA PMID:9553145
- Jund (JunD proto-oncogene, AP-1 transcription factor subunit): part of, IDA (part of nucleus) PMID:10523647
- Kcnip3 (potassium voltage-gated channel interacting protein 3): part of, IDA PMID:18191896; ISO
- Med1 (mediator complex subunit 1): part of, IDA PMID:10037764
- Myocd (myocardin): part of, IDA PMID:15016729
- Myog (myogenin): part of, IDA PMID:14751541
- Nkx2-5 (NK2 homeobox 5): part of, ISS; ISO
- Nupr1 (nuclear protein 1, transcriptional regulator): part of, IEA
- Rbpj (recombination signal binding protein for immunoglobulin kappa J region): part of, IDA PMID:10773077
- Sp1 (Sp1 transcription factor): part of, IPI with Sp3, UniProtKB:A0ABK0LGW0 (coincident with double-stranded DNA; coincident with SO:0000167) PMID:10362258; IDA PMID:19765194
- Tbx5 (T-box transcription factor 5): part of, ISS; ISO

Genes annotated directly: part of, IEA; ISO (19):
- Rad52 (RAD52 DNA repair protein)
- Kdm5a (lysine demethylase 5A)
- Parp1 (poly (ADP-ribose) polymerase 1)
- Tcf7l2 (transcription factor 7 like 2)
- Nfyc (nuclear transcription factor Y subunit gamma)
- Hoxa11 (homeobox A11)
- Chd4 (chromodomain helicase DNA binding protein 4)
- Gata1 (GATA binding protein 1)
- Hesx1 (HESX homeobox 1)
- Smad3 (SMAD family member 3)
- Trex1 (three prime repair exonuclease 1)
- Tead4 (TEA domain transcription factor 4)
- Xrcc6 (X-ray repair cross complementing 6)
- Zbtb17 (zinc finger and BTB domain containing 17)
- Suz12 (SUZ12 polycomb repressive complex 2 subunit)
- Nfe2l2 (NFE2 like bZIP transcription factor 2)
- Atf6b (activating transcription factor 6 beta)
- Top1 (DNA topoisomerase I)
- Fos (Fos proto-oncogene, AP-1 transcription factor subunit)

Genes annotated directly: part of, ISO (19):
Nfya, Rad51, Pax2, Lef1, Ikzf1, St18, Prkdc, Polr2h, Nfe2, LOC120098305, Eya1, Sox12, Hhex, Xrcc5, Nfyb, Ddit3, Jup, Npm1, Max

Further genes annotated to more specific terms (194):
H4c1, Ercc3, Rpa3, H1f8, Recql5, Rprd2, Tnp1, Pola1, Glyr1, Prim1, Hist1h2an, H3f3al3, Pot1, LOC100910554, Trrap, LOC134483598, H2bc4, H4cl1, H2ap, Brd8, Helb, Terf1, Gins3, H2bc27, Rpa1,
Hist2h2aa2, Tonsl, Twnk, LOC134483257, LOC134483125, H4c14, Sphk2, Hist1h2ah, Gins1, H2az2, Tnp2, H2bc6, Wdr18, H1f0, Hp1bp3, H3c1, LOC134483213, Rpap2, Hist1h3b, Terf2ip, LOC134483256, LOC134483117, Orc3, Macroh2a1, Cdc45,
Irf4, Morf4l1, H2ac10, Ep400, Hist1h2af, Ten1, Mbtd1, Stn1, Plrg1, Mcm5, H2ac12, Hist1h2ac, Kat5, ENSRNOG00000062927, Rpa3l1, H2aj, H2ax, H3f3bl2, LOC134483601, Hist1h2bq, H3f3l1, H2ac1, H1f6, H2bc12, H2ab2,
Prm1, H2ac23, Pold3, Acd, H2bc14, Mcm3, Mrgbp, Kat6a, H2al3, LOC134483171, Kat6b, H2az2l2, Terb1, Mphosph8, Hist1h2al1, H1f4, H2ac18, Vps72, Shprh, Tinf2, H3f3b, H2bc9, H3f3a, Ing3, H1f1,
Hist3h2ba, LOC134483586, LOC120097727, Pold1, Prim2, Mcm6, H2ac21, H3c10, H2bc12l1, Hils1, Mcm4, H2bc8, LOC134483577, Slf1, LOC134483161, H2ac4, Hist1h2ai, Rpa2, hist1h2ail2, LOC134483481, Gins2, H2bcl1, Gins4, LOC134483149, H1f10,
Gtf2h3, LOC134483254, Kdm1b, LOC134483490, H2az2l3, LOC134483147, Bcas2, Morf4l2, LOC134483124, LOC134483217, LOC134483182, Epc2, Dmap1, Mcm2, Mcm7, LOC134483148, Hist1h2ao, Hist1h2bo, H2ac25, Ruvbl2, Pold2, H2bcl2, Brf2, H2ac20, Taf10,
Ctc1, LOC134483230, H2az2l1, Actl6a, LOC134479640, H2bc18, Tcf3, Meaf6, H2bc3, Rag2, H2bc1, H2bl1, Cenpa, Macroh2a2, Gtf2a1, Epc1, H2az1, Actb, Pola2, Ercc5, Hist1h2bg, H1f5, Yeats4, H2bc21, H4c8,
LOC134483489, Xpa, H4f3, Donson, H1f2, Pot1b, LOC134483184, Rprd1b, Polr2m, Terf2, Prpf19, Pold4, Smarcal1, Rag1, H3c13, Slc5a8, Ruvbl1, Rprd1a, H3c15
